Gene list: nuclear speck (GO:0016607)
Species: Caenorhabditis elegans
Database: WormEnrichr library Coexpression Predicted GO Cellular Component 2018
Set type: genes predicted for the term from their co-expression with genes already linked to it

Genes (79):
dpy-30, grdn-1, lin-15B, rnp-7, cdl-1, rsp-2, hmg-1.1, hrpr-1, pqn-21, uaf-2, jmjd-2, mog-3, set-16, let-526, sms-2, mec-8, hlh-2, hrpa-1, hmg-1.2, ztf-11, ebax-1, sdc-1, unc-62, lsy-2, sel-12,
pop-1, pha-4, lido-9, rpb-7, pola-1, hel-1, sex-1, top-1, eya-1, cdc-25.2, cks-1, rsp-8, hcp-6, htz-1, elof-1, rpb-6, fust-1, ntl-2.1, coh-1, afd-1, cbp-1, F33H2.3, egl-18, swan-2, sop-2,
elt-1, nono-1, tsp-21, sax-3, his-72, dpff-1, unc-84, hid-1, bra-1, swan-1, gsp-2, tam-1, ldb-1, let-418, ash-2, dpy-27, ceh-20, asd-1, syd-2, lmp-1, mrg-1, din-1, mig-14, nrde-3, dpy-22,
rsp-6, smo-1, fox-1, dpy-21
